Organism: Caenorhabditis elegans
Source: WormEnrichr library GO Biological Process 2018
Set type: genes annotated to a Gene Ontology biological process

Genes (33):
- C32B5.7 (Peptidase C1A papain C-terminal domain-containing protein)
- R06F6.8 (Guanine nucleotide exchange factor subunit R06F6.8)
- cpl-1 (Cathepsin L-like)
- rpa-2 (Replication protein A C-terminal domain-containing protein)
- rme-6 (Receptor-mediated endocytosis protein 6)
- tiam-1 (DH domain-containing protein)
- rga-1 (Rho GTPase-activating protein 68F;Rho-GAP domain-containing protein)
- msh-2 (DNA mismatch repair proteins mutS family domain-containing protein)
- R09F10.1 (Papain family cysteine protease)
- Y51A2D.8 (Cysteine proteinase)
- Y51A2D.1 (Pept_C1 domain-containing protein)
- cyk-4 (Rac GTPase-activating protein 1)
- rbg-1 (Rab3 GTPase-activating protein catalytic subunit)
- wrn-1 (ATP-dependent helicase wrn-1)
- npp-20 (Protein SEC13 homolog)
- Y71H2AM.25 (Peptidase C1A papain C-terminal domain-containing protein)
- rabx-5 (Rab5 GDP/GTP exchange factor)
- K02E7.10 (Peptidase C1A papain C-terminal domain-containing protein)
- srgp-1 (Rho-GAP domain-containing protein)
- rrc-1 (GTPase-activating protein rrc-1)
- egl-4 (cGMP-dependent protein kinase;cGMP-dependent protein kinase egl-4)
- R07E3.1 (Papain family cysteine protease;Pept_C1 domain-containing protein)
- mtss-1 (Single-stranded DNA-binding protein, mitochondrial)
- cgef-1 (DH domain-containing protein)
- Y71H2AR.2 (Peptidase C1A papain C-terminal domain-containing protein)
- Y113G7B.15 (Pept_C1 domain-containing protein)
- tbc-2 (PH domain-containing protein)
- rpa-1 (putative replication factor A 73 kDa subunit)
- tag-329 (Cysteine proteinase)
- sbt-1 (Neuroendocrine protein 7B2)
- msh-6 (DNA mismatch repair protein)
- ect-2 (Protein ECT2)
- C32B5.13 (Peptidase C1A papain C-terminal domain-containing protein)

Gene list: positive regulation of hydrolase activity (GO:0051345)
